Notch Signaling Pathway(Mus musculus)
Mus musculus (genes given as human orthologs), Harmonizome dataset WikiPathways Pathways 2014

Link: http://www.wikipathways.org/instance/WP29_r79679
Set type: pathway

Genes (46):
- DLL3 (delta like canonical Notch ligand 3)
- NUMB (NUMB endocytic adaptor protein)
- KAT2A (lysine acetyltransferase 2A)
- CTBP2 (C-terminal binding protein 2)
- LFNG (LFNG O-fucosylpeptide 3-beta-N-acetylglucosaminyltransferase)
- HDAC2 (histone deacetylase 2)
- HES1 (hes family bHLH transcription factor 1)
- NCOR2 (nuclear receptor corepressor 2)
- APH1A (aph-1A gamma-secretase subunit)
- MFNG (MFNG O-fucosylpeptide 3-beta-N-acetylglucosaminyltransferase)
- JAG2 (jagged canonical Notch ligand 2)
- RBPJL (recombination signal binding protein for immunoglobulin kappa J region like)
- DVL1 (dishevelled segment polarity protein 1)
- DTX2 (deltex E3 ubiquitin ligase 2)
- NOTCH4 (notch receptor 4)
- ADAM17 (ADAM metallopeptidase domain 17)
- HES5 (hes family bHLH transcription factor 5)
- PSEN1 (presenilin 1)
- NCSTN (nicastrin)
- DLL4 (delta like canonical Notch ligand 4)
- PSEN2 (presenilin 2)
- DVL3 (dishevelled segment polarity protein 3)
- DTX3 (deltex E3 ubiquitin ligase 3)
- PTCRA (pre T cell antigen receptor alpha)
- CREBBP (CREB binding lysine acetyltransferase)
- DVL2 (dishevelled segment polarity protein 2)
- SNW1 (SNW domain containing 1)
- NOTCH2 (notch receptor 2)
- CTBP1 (C-terminal binding protein 1)
- RFNG (RFNG O-fucosylpeptide 3-beta-N-acetylglucosaminyltransferase)
- APH1B (aph-1B gamma-secretase subunit)
- DTX3L (deltex E3 ubiquitin ligase 3L)
- HDAC1 (histone deacetylase 1)
- NUMBL (NUMB like endocytic adaptor protein)
- NOTCH3 (notch receptor 3)
- JAG1 (jagged canonical Notch ligand 1)
- KAT2B (lysine acetyltransferase 2B)
- DLL1 (delta like canonical Notch ligand 1)
- TNF (tumor necrosis factor)
- NOTCH1 (notch receptor 1)
- DTX1 (deltex E3 ubiquitin ligase 1)
- RBPJ (recombination signal binding protein for immunoglobulin kappa J region)
- MAML1 (mastermind like transcriptional coactivator 1)
- MAML3 (mastermind like transcriptional coactivator 3)
- DTX4 (deltex E3 ubiquitin ligase 4)
- CIRSR (corepressor of RBPJ and splicing regulator)
